Organism: Mus musculus
Source: DIANA-TarBase v9

Targets supported by HITS-CLIP (2):
- Osbp (oxysterol binding protein)
- Wars1 (tryptophanyl-tRNA synthetase1)

microRNA: mmu-miR-6908-3p
